Compound: methyl 2-sulfamoylbenzoate
Species: Homo sapiens
Database: Probes & Drugs

Targets (4):
- CA1 (carbonic anhydrase 1): biochemical pActivity 4.45
- CA2 (carbonic anhydrase 2): biochemical pActivity 5.26
- CA5A (carbonic anhydrase 5A): biochemical pActivity 4.27
- CA9 (carbonic anhydrase 9): biochemical pActivity 6.17
